Fungal Microtubule (Fung MicroTU)
Therapeutic Target Database, successful target

Synonyms: Keratin

Drugs by highest clinical status
Approved: Griseofulvin (inducer)
